Organism: Homo sapiens
Source: DSigDB
Evidence: Therapeutic Target Database

Inhibitor (5):
CHRM3, CHRM1, CHRM2, CHRM5, CHRM4

Compound: CHEMBL84113
